microRNA set: SIGLEC9
Species: Homo sapiens
Database: miEAA, miRTarBase mature

microRNAs (85):
- hsa-miR-106a-3p
- hsa-miR-1247-3p
- hsa-miR-1281
- hsa-miR-129-5p
- hsa-miR-1304-3p
- hsa-miR-130a-3p
- hsa-miR-130b-3p
- hsa-miR-142-5p
- hsa-miR-150-5p
- hsa-miR-183-5p
- hsa-miR-186-5p
- hsa-miR-196a-3p
- hsa-miR-1976
- hsa-miR-216a-5p
- hsa-miR-2467-5p
- hsa-miR-25-5p
- hsa-miR-2681-5p
- hsa-miR-301a-3p
- hsa-miR-301b-3p
- hsa-miR-3133
- hsa-miR-3188
- hsa-miR-32-3p
- hsa-miR-340-5p
- hsa-miR-3612
- hsa-miR-3666
- hsa-miR-377-5p
- hsa-miR-3940-3p
- hsa-miR-3975
- hsa-miR-4252
- hsa-miR-4254
- hsa-miR-4279
- hsa-miR-4295
- hsa-miR-4308
- hsa-miR-4443
- hsa-miR-4485-5p
- hsa-miR-4505
- hsa-miR-451b
- hsa-miR-454-3p
- hsa-miR-455-3p
- hsa-miR-4649-3p
- hsa-miR-4722-3p
- hsa-miR-4735-5p
- hsa-miR-4759
- hsa-miR-4772-3p
- hsa-miR-4793-3p
- hsa-miR-485-5p
- hsa-miR-498-5p
- hsa-miR-504-5p
- hsa-miR-508-5p
- hsa-miR-514a-3p
- hsa-miR-514b-3p
- hsa-miR-5197-5p
- hsa-miR-555
- hsa-miR-5571-5p
- hsa-miR-5586-3p
- hsa-miR-5589-5p
- hsa-miR-5590-3p
- hsa-miR-562
- hsa-miR-5697
- hsa-miR-5787
- hsa-miR-583
- hsa-miR-6086
- hsa-miR-642a-3p
- hsa-miR-642b-3p
- hsa-miR-6499-3p
- hsa-miR-650
- hsa-miR-6512-3p
- hsa-miR-6516-5p
- hsa-miR-652-5p
- hsa-miR-658
- hsa-miR-6720-5p
- hsa-miR-6727-3p
- hsa-miR-6732-3p
- hsa-miR-6736-3p
- hsa-miR-6747-3p
- hsa-miR-6778-3p
- hsa-miR-6787-3p
- hsa-miR-6807-5p
- hsa-miR-6814-5p
- hsa-miR-6849-3p
- hsa-miR-6861-5p
- hsa-miR-6884-5p
- hsa-miR-6890-3p
- hsa-miR-766-3p
- hsa-miR-7703
